# bile acid nuclear receptor activity

Organism: Xenopus tropicalis
Source: Gene Ontology annotations
Aspect: molecular function
Evidence codes: IEA electronic annotation

A nuclear receptor activity regulated by a bile acid binding and modulating the transcription of specific gene sets transcribed by RNA polymerase II.

Genes annotated directly (1):
- nr1h4 (nuclear receptor subfamily 1 group H member 4): enables, IEA

Identifier: GO:0038186
Parent terms: is a nuclear receptor activity
